cellular response to alkaline pH
Gallus gallus, Gene Ontology annotations

Any process that results in a change in state or activity of a cell (in terms of movement, secretion, enzyme production, gene expression, etc.) as a result of a pH stimulus with pH > 7. pH is a measure of the acidity or basicity of an aqueous solution.

Identifier: GO:0071469
Synonyms: cellular response to basic pH
Parent terms: is a response to alkaline pH; is a cellular response to pH
Aspect: biological process
Evidence codes: IEA electronic annotation

Genes annotated directly (1):
- INSRR (insulin receptor related receptor): involved in, IEA
